Organism: Homo sapiens
Source: Enrichr library lncHUB lncRNA Co-Expression
Set type: genes whose expression correlates most with the named gene across public RNA-seq samples
Resource: https://amp.pharm.mssm.edu/lnchub/

Genes (100):
ADIG AKAIN1 BEX1 BEX2 BEX4 BSCL2 C16orf46 C16orf89 C22orf39 CAMK2B CDK5R2 CELF3 CELF6 CHGA CHGB CHRNA3 CPQ CYRIA DDX24 DIO1 DIO2 DISP2 DMRTC1 DMRTC1B DUSP26
EML5 FAM167A FAM47E FOXE1 GFRA2 GNAS GPR61 GPRASP1 GPRASP2 HAND2 HHEX HIRA HNRNPUL2-BSCL2 INPP5J IYD KCNAB1 KCNG4 KHDRBS2 LIPG LPCAT2 MAP6 MGAT4C MTCH1 MXRA7 NALF2
NAP1L5 NDFIP1 NPM2 NSMCE3 OTOS P4HTM PAK3 PARM1 PAX8 PDE8B PHF1 PHOX2B PLPP3 PRTG RAB3C RIC3 RIMBP2 RIOX2 RSPH6A RTL5 SCG5 SHF SLC25A29 SLC26A4 SLC26A7
SNRPN SNURF SORBS2 ST6GAL2 ST8SIA3 STXBP5L SYP TERF2IP TG TH TMED4 TMEM179 TMEM245 TMT1A TPO TRMT9B TSHR TSTD2 TTC8 TXNL1 UNC5C WSCD2 ZMAT4 ZNF10 ZNF540

Set: LINC01586
